Set: GOMF_IMMUNOGLOBULIN_BINDING
Species: Mus musculus
Database: MSigDB 2026.2.Mm, GO molecular function
Description: immunoglobulin binding
Exact source: GO:0019865

Members (32):
- Ambp (alpha 1 microglobulin/bikunin precursor)
- C1qa (complement component 1, q subcomponent, alpha polypeptide)
- C1qb (complement component 1, q subcomponent, beta polypeptide)
- C1qc (complement component 1, q subcomponent, C chain)
- Cd300lg (CD300 molecule like family member G)
- Cd4 (CD4 antigen)
- Fcamr (Fc receptor, IgA, IgM, high affinity)
- Fcer1a (Fc receptor, IgE, high affinity I, alpha polypeptide)
- Fcer1g (Fc receptor, IgE, high affinity I, gamma polypeptide)
- Fcer2a (Fc receptor, IgE, low affinity II, alpha polypeptide)
- Fcgr1 (Fc receptor, IgG, high affinity I)
- Fcgr2b (Fc receptor, IgG, low affinity IIb)
- Fcgr3 (Fc receptor, IgG, low affinity III)
- Fcgrt (Fc fragment of IgG receptor and transporter)
- Fcmr (Fc fragment of IgM receptor)
- Gria1 (glutamate receptor, ionotropic, AMPA1 (alpha 1))
- Gria2 (glutamate receptor, ionotropic, AMPA2 (alpha 2))
- Hrg (histidine-rich glycoprotein)
- Jchain (immunoglobulin joining chain)
- Lgals3 (lectin, galactose binding, soluble 3)
- Lilra6 (leukocyte immunoglobulin-like receptor, subfamily A (with TM domain), member 6)
- Ms4a1 (membrane-spanning 4-domains, subfamily A, member 1)
- Ms4a2 (membrane-spanning 4-domains, subfamily A, member 2)
- Pigr (polymeric immunoglobulin receptor)
- Pip (prolactin induced protein)
- Pira12 (paired-Ig-like receptor A12)
- Pira13 (paired-Ig-like receptor A13)
- Pira2 (paired-Ig-like receptor A2)
- Pirb (paired Ig-like receptor B)
- Sval2 (seminal vesicle antigen-like 2)
- Umod (uromodulin)
- Vwf (Von Willebrand factor)
